meiotic spindle checkpoint signaling
Homo sapiens, Gene Ontology annotations

A signal transduction process that contributes to a cell cycle checkpoint that delays the metaphase/anaphase transition of a meiotic nuclear division until the spindle is correctly assembled and that the chromosomes are attached to the spindle.

Identifier: GO:0044779
Synonyms: intracellular signal transduction involved in meiotic spindle checkpoint; intracellular signal transduction pathway involved in meiotic spindle checkpoint; intracellular signaling cascade involved in meiotic spindle checkpoint; intracellular signaling pathway involved in meiotic spindle checkpoint; meiotic spindle checkpoint
Parent terms: is a spindle checkpoint signaling; is a meiotic cell cycle checkpoint signaling; is a negative regulation of metaphase/anaphase transition of meiotic cell cycle
Child terms with annotated genes: meiotic spindle assembly checkpoint signaling (1)
Aspect: biological process
Evidence codes: IMP mutant phenotype

Genes annotated directly (1):
- CHFR (checkpoint with forkhead and ring finger domains): involved in, IMP PMID:10935642

Further genes annotated to more specific terms (1):
TTK
